NCI-H1734
Homo sapiens, Harmonizome dataset Sanger Dependency Map Cancer Cell Line Proteomics

cell line derived from Non-Small Cell Lung Carcinoma Tumour (Cell Model Passports, SIDM00739)

Link: https://cellmodelpassports.sanger.ac.uk/passports/SIDM00739
Set type: cell line
Association: gene-cell line associations by differential expression of genes across cell lines
Measurement: protein expression by mass spectrometry

Higher abundance (98):
- LIPH (lipase H)
- ARGLU1 (arginine and glutamate rich 1)
- ITGB5 (integrin subunit beta 5)
- ALDH3A2 (aldehyde dehydrogenase 3 family member A2)
- L1RE1
- INTS1 (integrator complex subunit 1)
- NUDCD3 (NudC domain containing 3)
- KIF13B (kinesin family member 13B)
- TTLL12 (tubulin tyrosine ligase like 12)
- DUSP23 (dual specificity phosphatase 23)
- SLK (STE20 like kinase)
- TAGLN2 (transgelin 2)
- GCLC (glutamate-cysteine ligase catalytic subunit)
- MAD1L1 (mitotic arrest deficient 1 like 1)
- BROX (BRO1 domain and CAAX motif containing)
- S100A13 (S100 calcium binding protein A13)
- CD2AP (CD2 associated protein)
- LOC100507393 (putative uncharacterized protein FLJ44672-like)
- PARN (poly(A)-specific ribonuclease)
- CAPN2 (calpain 2)
- MAPK3 (mitogen-activated protein kinase 3)
- CLDN12 (claudin 12)
- NELFE (negative elongation factor complex member E)
- PPIL1 (peptidylprolyl isomerase like 1)
- DIAPH1 (diaphanous related formin 1)
- THYN1 (thymocyte nuclear protein 1)
- RFC2 (replication factor C subunit 2)
- MUC5AC (mucin 5AC, oligomeric mucus/gel-forming)
- G6PD (glucose-6-phosphate dehydrogenase)
- CAPNS1 (calpain small subunit 1)
- TKFC (triokinase and FMN cyclase)
- PMVK (phosphomevalonate kinase)
- NDRG1 (N-myc downstream regulated 1)
- HEBP2 (heme binding protein 2)
- TSG101 (tumor susceptibility 101)
- DUS2 (dihydrouridine synthase 2)
- DBNL (drebrin like)
- TRAPPC1 (trafficking protein particle complex subunit 1)
- PAIP1 (poly(A) binding protein interacting protein 1)
- S100A16 (S100 calcium binding protein A16)
- NIF3L1 (NGG1 interacting factor 3 like 1)
- SPATS2 (spermatogenesis associated serine rich 2)
- BPHL (biphenyl hydrolase like)
- ENSA (endosulfine alpha)
- LYPLA2 (lysophospholipase 2)
- TPM3 (tropomyosin 3)
- ARFIP1 (ARF interacting protein 1)
- DNPH1 (2'-deoxynucleoside 5'-phosphate N-hydrolase 1)
- SCOC (short coiled-coil protein)
- KIFC1 (kinesin family member C1)
- IGF2BP3 (insulin like growth factor 2 mRNA binding protein 3)
- PTRHD1 (peptidyl-tRNA hydrolase domain containing 1)
- SF3B2 (splicing factor 3b subunit 2)
- NAPRT (nicotinate phosphoribosyltransferase)
- NDFIP1 (Nedd4 family interacting protein 1)
- CLIC1 (CLIC family member 1)
- PCYT2 (phosphate cytidylyltransferase 2, ethanolamine)
- MAPK13 (mitogen-activated protein kinase 13)
- TPMT (thiopurine S-methyltransferase)
- ASPH (aspartate beta-hydroxylase)
- AGR2 (anterior gradient 2, protein disulphide isomerase family member)
- BAG1 (BAG cochaperone 1)
- MAP3K3 (mitogen-activated protein kinase kinase kinase 3)
- CTSC (cathepsin C)
- UPF1 (UPF1 RNA helicase and ATPase)
- COMT (catechol-O-methyltransferase)
- UBE2Q1 (ubiquitin conjugating enzyme E2 Q1)
- EXOC7 (exocyst complex component 7)
- IMPA1 (inositol monophosphatase 1)
- ACAD8 (acyl-CoA dehydrogenase family member 8)
- CAST (calpastatin)
- CLASP1 (cytoplasmic linker associated protein 1)
- SLC4A1AP (solute carrier family 4 member 1 adaptor protein)
- PPM1G (protein phosphatase, Mg2+/Mn2+ dependent 1G)
- SERPINB1 (serpin family B member 1)
- GOLPH3 (golgi phosphoprotein 3)
- CHMP3 (charged multivesicular body protein 3)
- PAG1 (phosphoprotein membrane anchor with glycosphingolipid microdomains 1)
- SERPINE2 (serpin family E member 2)
- TPP2 (tripeptidyl peptidase 2)
- GNL1 (G protein nucleolar 1)
- ANP32E (acidic nuclear phosphoprotein 32 family member E)
- ACTL6A (actin like 6A)
- PRPF3 (pre-mRNA processing factor 3)
- GALE (UDP-galactose-4-epimerase)
- MED8 (mediator complex subunit 8)
- YWHAZ (tyrosine 3-monooxygenase/tryptophan 5-monooxygenase activation protein zeta)
- VPS28 (VPS28 subunit of ESCRT-I)
- CD38 (CD38 molecule)
- DCAF8 (DDB1 and CUL4 associated factor 8)
- SIPA1L3 (signal induced proliferation associated 1 like 3)
- KPNA4 (karyopherin subunit alpha 4)
- NIT1 (nitrilase 1)
- FDPS (farnesyl diphosphate synthase)
- POLB (DNA polymerase beta)
- GMPR2 (guanosine monophosphate reductase 2)
- NSUN2 (NOP2/Sun RNA methyltransferase 2)
- ASH2L (ASH2 like, histone lysine methyltransferase complex subunit)

Lower abundance (98):
ACAT1, ADD2, ADPGK, AIFM1, AK4, ALDH18A1, ANKRD44, ANTXR2, APOE, ARB2A, ATP11A, BMP2K, BUD13, CCDC81, CD44, CDC42EP1, CDH17, CDK11B, CHD1, CHD6, CNTLN, COA4, COBL, CORO2A, DCAF6,
DDX49, DKC1, DNAJB14, DYNLL1P7, ERO1B, FBLL1, FGFRL1, FLNC, GCSH, GDE1, GHITM, GLS, GNAQ, GNPTG, GRAMD1C, HLA-E, HMOX1, INTS4, KHK, LIFR, LIPA, LRRC37A5P, LTN1, MAGI3, ME2,
MFN2, MIR4645, MLST8, MTMR1, MTO1, NFXL1, NHP2, NIP7, NOVA1, NPEPL1, PDCD2, PI4KA, PIM1, POLR2L, PROCR, PRR11, RAB1C, RAB9A, RAD18, ROBO1, RPP25, SAMM50, SCARA5, SCARB1, SIM2,
SLC35D3, SLC4A7, SLC5A6, SPG7, SPIRE1, SSBP1, SYNGR1, TFB2M, THEM4, TIMM44, TIMM50, TIMMDC1, TRPS1, TRUB2, TXNDC15, UQCC2, UQCR10, USP24, VPS53, YRDC, ZC3H13, ZNF346, ZNF384
